Organism: Mus musculus
Source: Gene Ontology annotations
Aspect: molecular function
Evidence codes: IEA electronic annotation; ISO sequence orthology; ISS sequence or structural similarity

Genes annotated directly (1):
- Wapl (WAPL cohesin release factor): enables, ISS; IEA; ISO

Further genes annotated to more specific terms (1):
- Npm2 (nucleophosmin/nucleoplasmin 2)

GO term: ATP-dependent protein-DNA unloader activity
Facilitating the removal of a protein or protein complex from a DNA molecule driven by ATP hydrolysis. This can be achieved for example by introducing non-canonical DNA structures or generating torque to directly inhibit a protein-DNA binding interaction.
Identifier: GO:0140083
Synonyms: ATP-dependent protein-DNA unloading activity; protein-DNA unloading ATPase activity
Parent terms: is a ATP-dependent activity, acting on DNA
Child terms with annotated genes: ATP-dependent protein-DNA complex displacement activity (1)
